hsa-miR-6854-5p
Homo sapiens, DIANA-TarBase v9

Targets supported by HITS-CLIP (9):
- CAND1 (cullin associated and neddylation dissociated 1)
- GAL3ST3 (galactose-3-O-sulfotransferase 3)
- GARS1 (glycyl-tRNA synthetase 1)
- LONP2 (lon peptidase 2, peroxisomal)
- NEFL (neurofilament light chain)
- PIM2 (Pim-2 proto-oncogene, serine/threonine kinase)
- SMOC1 (SPARC related modular calcium binding 1)
- SOCS5 (suppressor of cytokine signaling 5)
- UTRN (utrophin)
